# hsa-miR-6859-5p

Organism: Homo sapiens
Source: DIANA-TarBase v9

Targets supported by PAR-CLIP (145):
ACSL4, ARID1A, ARL6IP1, ARPP19, ASH1L, ATP11B, ATXN1, BACH1, BDP1, BRD4, C11orf58, C5orf24, CAMTA2, CCL5, CCND2, CDC42SE1, CDR2, CNOT11, CNOT4, CNOT6, CPEB4, CPSF6, CSNK2A1, CXXC5, EIF4G1,
EIF4G2, ELP6, ERAP1, FBXW7, FDFT1, FHIP2A, FOXK1, FOXN2, FRK, FRS2, G3BP2, GLG1, GNA13, GNAI2, GOLT1B, HBS1L, HECA, HIPK2, HK2, HLA-DQA1, HNRNPF, HNRNPR, IFIT5, IGF2R, IKZF2,
ING3, INPP5A, IPCEF1, ITSN2, JMJD1C, KANSL1, KAT6A, KIF5B, LATS1, LCOR, LNPEP, LRP12, LSM14A, MADD, MAN1A2, MAP1B, MAP3K5, MAP7D1, MAT2A, MIDEAS, MKLN1, MOB1A, MRPS21, NCBP2AS2, NDUFS2,
NPAT, NR3C1, NUP153, OS9, PANK4, PCNX1, PCNX3, PEX2, POU2F1, POU2F2, PPA2, PPIP5K2, PPP1R12B, PPP3CA, PPP3R1, PPRC1, PRKAB2, PRMT5, PSME3, PTDSS1, RAB14, RAB30, RAB5A, RABGAP1, RASSF2,
RASSF5, RBPJ, RNF38, RRM1, RSF1, RYBP, S1PR1, SACS, SAP18, SERBP1, SF3A3, SHOC2, SLC11A2, SLCO5A1, SLFN11, SLK, SMAP1, SOS2, SPPL3, SQLE, STAU1, TACC1, TET3, TM9SF3, TNFSF13B,
TRAM1, TRIM6, TRPM7, TSC22D2, TSC22D3, UBAP2L, UBE2J1, UHMK1, WDFY1, WDR44, WIPF2, ZBTB20, ZBTB41, ZDHHC9, ZEB1, ZFP36L1, ZKSCAN5, ZNF609, ZRANB2, ZSWIM8

Targets supported by qCLASH (1):
- MRPL48 (mitochondrial ribosomal protein L48)
